# isocitrate lyase activity

Organism: Caenorhabditis elegans
Source: Gene Ontology annotations
Aspect: molecular function
Evidence codes: IBA biological aspect of ancestor; IEA electronic annotation; ISS sequence or structural similarity

Catalysis of the reaction: isocitrate = glyoxylate + succinate.

Genes annotated directly (1):
- icl-1 (Malate synthase): enables, IEA; IBA; ISS PMID:11922622

Identifier: GO:0004451
Parent terms: is a oxo-acid-lyase activity
